# USF2 (upstream transcription factor 2, c-fos interacting) (part 3 of 6)

Organism: Homo sapiens
Source: UniBind robust binding sites
Method: ChIP-seq peaks with a well-placed motif match, within 1000 bases of a transcription start site; from most of the collection's experiments

Genes with a site, most supported first, continued:
CAMK1D ENSG00000235763 BEND7 CDNF HSPA14 MSANTD7 DCLRE1C MEIG1 ACBD7 RSU1 LOC105376435 TRDMT1 NSUN6 ARL5B KIAA1217 ACBD5 SVIL MTPAP MAP3K8 ENSG00000289874 ZEB1 ZEB1-AS1 KIF5B CREM AL392046.1
ZNF248 ENSG00000236514 ZNF25 ZNF25-DT ENSG00000290535 SEPTIN7P9 LINC00839 ZNF33B LOC105378268 ENSG00000259869 FXYD4 ZNF487 ZNF22-AS1 ZNF22 NCOA4 GPRIN2 PRKG1 DKK1 PRKG1-AS1 RHOBTB1 LOC107984236 ADO AC022387.2 CTNNA3 RUFY2
DNA2 TYSND1 LRRC20 PCBD1 ENSG00000289592 P4HA1 DNAJC9 DNAJC9-AS1 ENSG00000288559 ANXA7 USP54 SYNPO2L GLUD1P3 CHCHD1 ENSG00000288823 ZSWIM8 CAMK2G KAT6B DUSP13B LRMDA AC010997.2 RNA5SP321 DLG5 ENSG00000233871 ZMIZ1-AS1
AL133481.1 ZCCHC24 ENSG00000227515 TSPAN14 GPR15LG CERNA2 CCSER2 WAPL WAPL-DT ATAD1 CFL1P1 KLLN MLDHR LIPA HTR7 PCGF5 HECTD2 IDE KIF11 ENSG00000285846 CEP55 TBC1D12 SORBS1 ENTPD1 CC2D2B
ENTPD1-AS1 CCNJ TM9SF3 RNA5SP324 FRAT1 RRP12 AL355490.2 ANKRD2 MARVELD1 PYROXD2 GOT1 GOT1-DT SLC25A28 ENSG00000260475 ABCC2 ENSG00000231188 SCD NDUFB8 ENSG00000255339 PDZD7 LBX1-AS1 LDB1 NOLC1 NFKB2 FBXL15
CUEDC2 C10orf95-AS1 ACTR1A ENSG00000166272 BORCS7 ENSG00000270316 AL358790.1 NT5C2 PCGF6 TAF5 ADD3 MXI1 PDCD4 ENSG00000203497 SHOC2 BBIP1 NHLRC2 DCLRE1A HSPA12A ENO4 GRK5 INPP5F RNU6-728P FAM24B C10orf88B
PSTK LINC02641 NKX1-2 LHPP ABRAXAS2 EDRF1 EDRF1-DT AL158835.2 BCCIP UROS DHX32 MKI67 MGMT GLRX3 PPP2R2D ENSG00000235010 DPYSL4 PWWP2B KNDC1 TUBGCP2 ZNF511 ZNF511-PRAP1 ECHS1 BET1L RIC8A
SIRT3 PTDSS2 RASSF7 MIR210 MIR210HG TALDO1 PNPLA2 AP2A2 CD81 KCNQ1OT1 PHLDA2 NAP1L4 FHIP1B CNGA4 SMPD1 TRIM3 RRP8 ILK AC091564.2 TAF10 ZNF214 NLRP14 TUB ENSG00000289518 SBF2-AS1
RNF141 IRAG1-AS1 CTR9 TEAD1 BTBD10 AC021269.3 FAR1 ENSG00000254791 PSMA1 ENSG00000256206 CYP2R1 PLEKHA7 ENSG00000290957 RPS13 SERGEF ENSG00000256282 SPTY2D1 NAV2 ENSG00000270607 RCN1 EIF3M QSER1 CD59 LOC101929918 PDHX
APIP FJX1 API5 ALKBH3 ENSG00000246250 RPL7AP79 CD82 LINC02716 MAPK8IP1 PEX16 ENSG00000289990 DGKZ MDK CHRM4 ATG13 HARBI1 ZNF408 ARHGAP1 CSTPP1 NR1H3 ACP2 SLC39A13 SLC39A13-AS1 PSMC3 CELF1
KBTBD4 NDUFS3 NUP160 SLC43A3 UBE2L6 ZDHHC5 FAM111A DTX4 LINC02739 TMEM109 TMEM109-DT TMEM138 LOC105369329 DAGLA INCENP AP002793.1 EEF1G ENSG00000289562 LBHD1 UQCC3 BSCL2 TMEM179B AP001160.3 NXF1 STX5
STX5-DT TEX54 RNU2-2 SNHG1 SNORD25 SNORD27 SNORD26 ATL3 RTN3 ZFTA SPINDOC OTUB1 FLRT1 AP000721.2 FERMT3 PPP1R14B PPP1R14B-AS1 AP005273.2 MAP4K2 CDC42BPG MIR194-2HG VPS51 ENSG00000278952 MRPL49 FAU
SLC22A20P CDC42EP2 SLC25A45 ENSG00000290026 RELA RELA-DT RNASEH2C MUS81 GAL3ST3 SF3B2 PACS1 AP006287.2 KLC2 LOC124902694 AP001107.3 RIN1 AP001107.5 CCS CCDC87 RBM4 TOP6BL KDM2A AP001885.3 GRK2 SSH3
POLD4 CLCF1 ENSG00000256514 AP003419.3 TMEM134 AIP PITPNM1 NUDT8 TCIRG1 C11orf24 LOC105369363 IGHMBP2 MRPL21 AP000879.2 NADSYN1 FAM86C1P ENSG00000291186 NUMA1 LRRC51 LRTOMT CLPB P2RY2 LOC124902709 AP002761.4 ARHGEF17
LIPT2 LIPT2-AS1 RNF169 ARRB1 KLHL35 GDPD5 AP003031.1 THAP12 GVQW3 TSKU TSKU-AS1 AQP11 RSF1 AAMDC KCTD14 ALG8 KCTD21-AS1 GAB2 PRCP DDIAS CCDC90B ENSG00000255234 TMEM126A CCDC83 ENSG00000279742
EED ENSG00000288809 SLC36A4 MRE11 ANKRD49 ENDOD1 MTMR2 MIR1260B CCDC82 JRKL TMEM123 TMEM123-DT GUCY1A2 EXPH5 DDX10 PPP2R1B CFAP68 FDXACB1 ENSG00000258529 CRYAB HSPB2 HSPB2-C11orf52 DIXDC1 PTS LINC02762
TTC12 TTC12-DT RBM7 C11orf71 ENSG00000255663 CADM1 BUD13 BUD13-DT ENSG00000235910 IL10RA UBE4A ATP5MG AP001267.1 ENSG00000285827 AP001267.2 TMEM25 TTC36-AS1 PHLDB1 ENSG00000255239 RN7SL688P UPK2 ABCG4 ENSG00000263873 NECTIN1 ENSG00000254854
TLCD5 MIR100HG MIRLET7A2 AP000926.2 GRAMD1B OR8F1P ROBO3 SLC37A2 HYLS1 CDON ENSG00000288975 NFRKB PRDM10 PRDM10-DT APLP2 ZBTB44-DT ZBTB44 SNX19 VPS26B NCAPD3 AC006205.1 WNK1 DCP1B AC005342.1 FKBP4
ENSG00000256030 LOC124902860 AC005912.2 PARP11 SCNN1A NCAPD2 MRPL51 ENSG00000255966 IFFO1 CHD4 ENSG00000285238 CDCA3 ENSG00000111671 RPL13P5 LRRC23 C12orf57 RNU7-1 U47924.2 EMG1 PHB2 ENSG00000290146 CLSTN3 AC018653.3 PEX5 AC018653.1
LINC02449 LOC105369728 ENSG00000291107 GABARAPL1 LRP6 DUSP16 CREBL2 DDX47 GPRC5A H2AJ ENSG00000289909 AEBP2 RECQL GOLT1B CMAS BCAT1 ENSG00000255921 KRAS RASSF8 RASSF8-AS1 BHLHE41 ITPR2 INTS13 FGFR1OP2 MED21
KLHL42 MANSC4 BICD1 BICD1-AS1 FGD4 DNM1L YARS2 PUS7L IRAK4 TWF1 PFKM CACNB3 ARF3 ENSG00000272822 WNT1 DHH TUBA1B DNAJC22 PRPF40B FMNL3 TMBIM6 AQP5 AQP6 GPD1 CERS5
POU6F1 SLC4A8 SLC4A8-AS1 SCN8A ACVR1B NR4A1 IGFBP6 ENSG00000257808 CSAD ZNF740 PFDN5 ENSG00000288663 AAAS SP1 PRR13 ENSG00000257379 PCBP2 ATF7 ATF7-NPFF ATP5MC2 CALCOCO1 HOXC12 RDH5 GDF11 CDK2
PMEL AC025162.1 RAB5B RPS26 AC034102.3 ERBB3 ZC3H10 MYL6B MYL6 MYL6B-AS1 RNF41 NABP2 COQ10A BAZ2A ATP5F1B SNORD59A PTGES3 HSD17B6 PRIM1 AC026120.3 DCTN2 OS9 TSFM GIHCG LINC02403
DPY19L2 SRGAP1 XPOT DYRK2 SAXO6 RAP1B ENSG00000289173 CPSF6 YEATS4 CCT2 MIR3913-1 MIR3913-2 ZFC3H1 THAP2 TPH2 TRHDE GLIPR1L2 NAP1L1 BBS10 E2F7 ENSG00000258048 PAWR RLIG1 TMTC3 CEP290
ENSG00000139323 LINC02404 EEA1 NUDT4 ENSG00000257252 UBE2N MRPL42 NDUFA12 NR2C1 METAP2 LTA4H CFAP54 NEDD1 RNU4-41P LINC02453 BLTP3B BLTP3B-DT ARL1 AC063948.1 GNPTAB PAH ENSG00000257681 APPL2 AC078874.1 POLR3B
TMEM263 TMEM263-DT MTERF2 WSCD2 MIR4496 FAM222A AC084876.1 ENSG00000289311 VPS29 RAD9B ENSG00000278993 TCTN1 MYL2 MAPKAPK5 MAPKAPK5-AS1 ENSG00000292259 NAA25 PTPN11 TBX3-AS1 AC009803.2 MAP1LC3B2 AC125603.3 ENSG00000290033 HRK TAOK3
SUDS3 LOC124903031 PRKAB1-AS1 PRKAB1 GCN1 RPLP0 PXN-AS1 PLA2G1B RNF10 LOC128071547 CABP1 CABP1-DT ENSG00000279001 AC069209.1 P2RX4 DIABLO PITPNM2 MPHOSPH9 MTRFR RILPL1 GTF2H3 EIF2B1 ATP6V0A2 CCDC92 ZNF664
ENSG00000274874 UBC AACS ENSG00000256151 SFSWAP ULK1 ENSG00000279283 EP400 AC138466.1 LINC02361 AC148476.1 FBRSL1 PXMP2 POLE ENSG00000256632 PGAM5 ENSG00000255703 ZNF26 MPHOSPH8 ZMYM5 AL355001.2 IL17D AL161772.1 ENSG00000279135 XPO4
SKA3 MRPL57 LINC00327 PARP4 MTIF3 ENSG00000289827 SLC7A1 UBL3 LINC00426 AL353648.1 TEX26-AS2 FRY ENSG00000237637 PDS5B RFC3 EXOSC8 PROSER1 NHLRC3 RN7SKP2 MRPS31 SLC25A15 WBP4 KBTBD7 NAA16 RGCC
VWA8 VWA8-AS1 CCDC122 LACC1 NUFIP1 GPALPP1 TPT1 ENSG00000170919 CDADC1 ENSG00000288743 EBPL ENSG00000176124 WDFY2 TMEM272 ENSG00000285444 ATP7B ALG11 ENSG00000290856 SUGT1 SUGT1-DT TDRD3 BORA MZT1 KLF5 RBM26
RBM26-AS1 ENSG00000289878 ABCC4 DNAJC3 DNAJC3-DT UGGT2 IPO5 ENSG00000260992 UBAC2 UBAC2-AS1 ENSG00000285448 TM9SF2 ENSG00000203441 MIR1267 LIG4 PRECSIT ARHGEF7 AL353704.1 TUBGCP3 AL139384.2 ADPRHL1 CDC16 TTC5 AL356019.1 METTL17
TOX4 RAB2B TRDJ4 SLC7A7 MRPL52 RBM23 ENSG00000237054 HAUS4 MIR4707 BCL2L2-PABPN1 ZFHX2 THTPA AP1G2 DHRS4 DHRS4-AS1 REC8 MDP1 ENSG00000260669 ENSG00000289979 RABGGTA AL096870.6 AL096870.8 CIDEB LTB4R LTB4R2
DTD2 ENSG00000203546 RNU6-8 EAPP SEC23A SEC23A-AS1 TRAPPC6B DORIP1 ENSG00000258633 MIS18BP1 RPS29 LRR1 RPL36AL MGAT2 KLHDC1 NEMF RN7SL3 RN7SL2 AL627171.1 ENSG00000282885 ARF6 MAP4K5 ATL1 FRMD6 PTGER2
ENSG00000289424 ERO1A GNPNAT1 GNPNAT1-DT FERMT2 AL352979.4 DDHD1 DDHD1-DT MAPK1IP1L FBXO34 FBXO34-AS1 KTN1 PSMA3 DAAM1 DHRS7 TRMT5 SNAPC1 PPP2R5E ENSG00000261242 WDR89 LOC105370532 SGPP1 SYNE2 SPTB FUT8
ENSG00000276116 PALS1 ARG2 VTI1B LOC107984709 ZFP36L1 EXD2 SRSF5 AC004817.5 PAPLN ENSG00000133961 ACOT2 ZNF410 BBOF1 ENTPD5 YLPM1 MLH3 ACYP1 ZC2HC1C RNU4ATAC14P BATF TGFB3 GPATCH2L AC016526.4 ENSG00000288762
LINC02288 POMT2 GSTZ1 AHSA1 VIPAS39 CEP128 TSHR AL136501.1 EML5 TTC8 ENSG00000275198 CALM1 CPSF2 NDUFB1 LYSET MOAP1 ENSG00000259066 UBR7 GON7 ASB2 AL049839.3 DICER1 DICER1-AS1 GLRX5 SNHG10
ATG2B GSKIP CCDC85C AL160313.1 CYP46A1 YY1 ENSG00000258982 WARS1 WDR25 ENSG00000275161 PPP2R5C ENSG00000289049 HSP90AA1 MOK ZNF839 CINP TECPR2 ANKRD9 ENSG00000288610 CKB BAG5 COA8 ENSG00000256500 PPP1R13B PPP1R13B-DT
ATP5MJ MIR4710 ADSS1 BTBD6 BRF1 PACS2 TEX22 MTA1 MTA1-DT TEDC1 AC026495.1 TUBGCP5 NSMCE3 FAN1 CHRNA7 LPCAT4 ZNF770 DPH6 DPH6-DT SPRED1 RASGRP1 LOC105370777 RAD51 RAD51-AS1 RMDN3
DNAJC17 ZFYVE19 PPP1R14D ENSG00000251161 CHAC1 EXD1 CHP1 OIP5 NUSAP1 MAPKBP1 TMEM87A GANC ZNF106 SNAP23 HAUS2 LRRC57 ENSG00000285942 TMEM62 CCNDBP1 AC068724.1 LOC124903478 MAPDA LCMT2 TP53BP1 MAP1A
PDIA3 CATSPER2P1 MFAP1 FRMD5 EIF3J EIF3J-DT SORD DUOXA1 GATM AC025580.3 AFG2B SQOR DUT DUT-AS1 CEP152 ENSG00000259700 SHC4 EID1 GALK2 GNB5 ENSG00000259577 MYO5A RAB27A DNAAF4 DNAAF4-CCPG1
PYGO1 ENSG00000285805 POLR2M SLTM ANXA2 ICE2 RORA-AS1 TLN2 APH1B CSNK1G1 AC069368.2 SLC51B PARP16 RNU5B-1 SLC24A1 INTS14 TIPIN ZWILCH RPL4 MAP2K5 MAP2K5-DT RPLP1 U3 ENSG00000259532 THSD4
CT62 CELF6 ENSG00000273025 ARIH1 ENSG00000261423 LOXL1-AS1 SEMA7A CSK FAM219B ENSG00000288901 SNX33 UBE2Q2 ENSG00000290666 PSMA4 MORF4L1 TMED3 MTHFS AC015871.7 FAH ABHD17C MEX3B EFL1 SAXO2 WDR73 ALPK3
ABHD2 AC013565.3 IDH2 ENSG00000259685 NGRN ENSG00000275674 RN7SL736P FES PRC1 SV2B AC127520.1 ENSG00000272888 ENSG00000289200 MIR3175 MCTP2 IGF1R MEF2A LYSMD4 ADAMTS17 LUC7L FAM234A AXIN1 AL023881.1 RAB11FIP3 CAPN15
ENSG00000277142 PIGQ NHLRC4 WFIKKN1 WDR24 Z92544.2 METRN CCDC78 LMF1 SOX8 CEROX1 UBE2I-AS1 UBE2I BAIAP3 TMEM204 IFT140 CRAMP1 JPT2 MAPK8IP3 NUBP2 SPSB3 NDUFB10 GFER PKD1 MIR3180-5
CCNF TEDC2 ENSG00000260874 TBC1D24 ELOB AC092117.1 LOC124900372 LOC124903629 ZNF213-AS1 OR1F1 TIGD7 ZNF75A TRAP1 LOC105371062 LINC01569 TFAP4 ENSG00000288935 DNAJA3 MGRN1 NUDT16L1 DNAAF8 ANKS3 NAGPA-AS1 EEF2KMT AC026458.2
ENSG00000261811 METTL22 ABAT CARHSP1-DT USP7 RNA5SP404 ATF7IP2 EMP2 CLEC16A RMI2 TXNDC11 ZC3H7A AC010654.1 PDXDC1 NTAN1 RRN3 ENSG00000260735 PKD1P6 AC126763.1 MIR3180-4 AC130651.1 ABCC1 ARL6IP1 ENSG00000260342 SYT17
GDE1 GPRC5B ERI2 LYRM1 CRYM ABCA15P ENSG00000283421 SMG1P3 OTOA RRN3P1 CDR2 CDR2-DT ENSG00000280400 NDUFAB1 PALB2 DCTN5 LINC02175 SGF29 AC020765.2 TUFM NFATC2IP ENSG00000103472 ENSG00000284671 KIF22 AC009133.4
CDIPT CDIPTOSP AC120114.2 KCTD13 ENSG00000247735 TAOK2 PPP4C YPEL3 YPEL3-DT ZNF48 ZNF688 AC002310.2 PRR14 RNF40 CFAP119 ENSG00000280211 MIR762HG MIR4519 ARMC5 AC026471.1 SHCBP1 HDIP1 GPT2 NETO2 ENSG00000260281
PHKB ITFG1 ABCC12 N4BP1 ENSG00000289119 CNEP1R1 TENT4B ADCY7 BRD7 AC007493.2 CYLD-AS1 AC026462.4 NUP93-DT ARL2BP PLLP CIAPIN1 COQ9 CCDC102A USB1 ZNF319 CFAP20 ENSG00000260927 CFAP263 CNOT1 BEAN1-AS1
ENSG00000260851 NAE1 RRAD CIAO2B CES2 FBXL8 HSF4 E2F4 ZDHHC1 CARMIL2 ACD PARD6A ENKD1 C16orf86 NUTF2 CENPT SLC12A4 DPEP2 DUS2 DDX28 SLC7A6 SLC7A6OS PRMT7 VPS4A TERF2
MIR1538 NQO1 NQO1-DT DDX19A DDX19A-DT ZNF19 ZNF821 DHODH DHX38 TXNL4B AC009075.1 GLG1 WDR59 AC009054.2 TMEM170A ENSG00000261717 ENSG00000291051 TMEM231 GABARAPL2 NUDT7 AC106743.1 GAN ENSG00000289067 MLYCD AC040169.3
ATP2C2 CRISPLD2 MTHFSD FLJ30679 AC130467.1 C16orf95 C16orf95-DT ZCCHC14 ZCCHC14-DT KLHDC4 MIR5189 CYBA ANKRD11 ENSG00000197912 CHMP1A SPATA33 ENSG00000198211 TUBB3 DEF8 DRC4 GEMIN4 DBIL5P ABR INPP5K PITPNA-AS1
PITPNA SLC43A2 RILP SERPINF2 MIR212 MIR132 SRR CCDC92B EMC6 TAX1BP3 HASPIN ZZEF1 CYB5D2 MINK1 AC004771.4 CAMTA2 AC004771.3 ZFP3 ZFP3-DT ZNF594 ZNF594-DT NUP88 RPAIN NLRP1 WSCD1
TXNDC17 KIAA0753 LOC122526780 MED31 C17orf100 BCL6B ACADVL ELP5 CTDNEP1 AC113189.1 ZBTB4 SENP3 SHBG FXR2 RPL29P2 CNTROB TRAPPC1 ENSG00000279174 HES7 ENSG00000288993 VAMP2 ENSG00000263620 AURKB LINC00324 CTC1
PFAS NDEL1 RCVRN TMEM220 ENSG00000285220 HS3ST3A1 COX10 COX10-DT AC005703.2 ZNF624 AC098850.2 AC104024.3 AC104024.4 MPRIP MED9 RASD1 RAI1 DRG2 AC087164.1 FLII ENSG00000154874 ENSG00000291090 TVP23B AC124066.1 MAPK7
ULK2 AC015726.2 SPECC1 LINC02693 SLC46A1 AC015917.2 BLTP2 NEK8 TRAF4 AC010761.2 FAM222B DHRS13 AC104564.5 SSH2 NSRP1 AC104984.2 hsa-mir-423 MIR423 MIR3184 CRLF3 RNF135 AC138207.4 SLFN5 AC022916.1 ENSG00000289211
AP2B1 GGNBP2 SOCS7 LOC101929494 MIR4734 AC006449.6 CISD3 LASP1 FBXL20 AC005288.1 CSF3 IGFBP4 ENSG00000278954 JUP P3H4 ACLY KAT2A RAB5C ENSG00000267261 ENSG00000267658 EZH1 CNTD1 COA3 BECN1 MIR6781
RPL27 IFI35 BRCA1 NBR2 NBR1 ENSG00000267002 ARL4D CD300LG FAM215A UBTF PLCD3 ACBD4 HEXIM2 ENSG00000224505 ENSG00000233483 ENSG00000267278 MAP3K14 ENSG00000267446 PLEKHM1 ENSG00000261575 ENSG00000291018 ENSG00000262879 CDC27 KPNB1-DT SP2
ENSG00000264920 COPZ2 MIR152 CBX1 HOXB5 HOXB9 CALCOCO2 IGF2BP1 AC091133.3 PHB1 NGFR AC006487.2 SPOP SLC35B1 AC015795.1 MIR8059 HLF ENSG00000263096 DGKE C17orf67 AC003950.1 MRPS23 AC015813.4 VEZF1 ENSG00000280233
ENSG00000279069 TSPOAP1 SUPT4H1 MTMR4 ENSG00000289147 SEPTIN4 RAD51C TEX14 IGBP1C VMP1 PTRH2 RNFT1 RNFT1-DT HEATR6 ENSG00000267416 AC025048.1 INTS2 LOC107985020 TACO1 STRADA PRR29 ICAM2 ENSG00000291117 RGS9 HELZ
NOL11 C17orf58 KCNJ2 COG1 VCF1 MTNAP1 RPL38 TTYH2 MGC16275 NAT9 SLC38A12 JPT1 NUP85 MIF4GD MIF4GD-DT CASKIN2 TSEN54 LLGL2 SMIM5 TRIM65 AC087289.2 SRP68 RNF157-AS1 PRPSAP1 RHBDF2
PRCD MGAT5B LOC112268198 TK1 AFMID BIRC5 ENSG00000283914 SOCS3 TIMP2 C1QTNF1 ENGASE CBX2 RNF213 AC120024.1 LOC124904076 MIR657 MIR3065 MIR338 NDUFAF8 ENSG00000289182 NPLOC4 TSPAN10 CCDC137 OXLD1 P4HB
ANAPC11 NPB PYCR1 RAC3 GPS1 RFNG RAB40B ENSG00000289945 FN3K NDC80 METTL4 TGIF1 AP002478.2 LINC00667 ENSG00000264575 AP001496.2 RAB12 GACAT2 RALBP1 MIR7153 TUBB6 SPIRE1 CEP192 ENSG00000266969 ROCK1
ESCO1 SNRPD1 MIB1 GATA6 NPC1 AC007922.3 GAREM1 LOC112268208 AC015967.1 ZNF397 AC011815.2 ZSCAN30 ZNF271P AC011815.1 RPRD1A ARK2N IER3IP1 ENSG00000267228 ENSG00000286583 ACAA2 SCARNA17 ENSG00000252139 ENSG00000267322 MRO TCF4
LOC105372126 ENSG00000267325 NARS1 PHLPP1 TMX3 SOCS6 TIMM21 FBXO15 ZNF407 ZNF407-AS1 AC090338.1 ZNF516-DT ENSG00000266256 ZNF236 ZNF236-DT TXNL4A RBFA AC090360.1 CDC34 POLRMT RNF126 AC004156.1 PRTN3 CFD WDR18
STK11 PWWP3A REEP6 PCSK4 MBD3 CSNK1G2 IZUMO4 MOB3A LINGO3 SPPL2B LSM7 LMNB2 AC092068.2 AC006538.1 ZNF554 ZNF77 GNA11 GNA15-DT FZR1 HMG20B PIP5K1C APBA3 MRPL54 DAPK3 SNORD37
MAP2K2 SEMA6B TICAM1 TINCR SAFB2 SAFB ENSG00000289543 NDUFA11 ENSG00000267740 RANBP3 RANBP3-DT RFX2 ENSG00000284490 ARHGEF18 ENSG00000267852 PEX11G PNPLA6 XAB2 PET100 ENSG00000268400 TRAPPC5 EVI5L MARCHF2 ENSG00000267986 ZNF558
MBD3L1 AC008734.2 ZNF317 ZNF699 ENSG00000283108 ZNF561 ZNF561-AS1 ANGPTL6 EIF3G AC011511.3 ICAM3 KEAP1 DNM2 MIR638 CARM1 SMARCA4 LDLR RAB3D CCDC159 SWSAP1 AC024575.1 ECSIT ZNF441 ZNF844 ZNF442
FBXW9 TRIR AC018761.2 RNASEH2A DNASE2 AC020934.2 SYCE2 MIR5695 DAND5 YJU2B C19orf53 AC008686.1 RFX1 AC022098.4 PALM3 ADGRE5 DNAJB1 TECR MIR639 NDUFB7 BRD4 LOC124904643 WIZ RASAL3 ENSG00000267517
RAB8A AP1M1 AC020911.3 SLC35E1 LOC105372295 AC008764.7 MYO9B HAUS8 USE1 ENSG00000269095 DDA1 AC010319.5 MAP1S RPL18A MPV17L2 JUND LSM4 MIR3189 KXD1 KLHL26 CRTC1 GDF1 CERS1 COPE DDX49
SLC25A42 TMEM161A GMIP ATP13A1 ZNF101 ZNF43 POP4 URI1 CEBPG KCTD15 PDCD2L ZNF302 ENSG00000279329 ZNF181 AC020910.5 ZNF30 ENSG00000270876 LOC124904701 FFAR2 DMKN HAUS5 HAUS5-DT RBM42 ARHGAP33 APLP1
SDHAF1 ZNF529 ZNF529-AS1 ZNF850 ZNF850-DT ZNF790-AS1 ZNF790 ZNF345 ENSG00000291239 ZNF420 AC010632.1 ZNF540 ZNF571-AS1 ZNF571 ZNF573 ENSG00000291089 YIF1B CATSPERG PSMD8 SARS2 MRPS12 ENSG00000269547 FBXO17 AC011455.6 IFNL4P1
GMFG RPS16 DLL3 FBL PRX SERTAD3 SHKBP1 RAB4B ENSG00000171570 TGFB1 B9D2 RPS19 RABAC1 ENSG00000289115 PAFAH1B3 PRR19 IRGQ ZNF576 SRRM5 SMG9 ZNF45 ZNF221 ZNF225 ZNF234 ENSG00000289428
ZNF180 PVR APOE APOC1P1 ERCC1 FOSB RTN2 EML2-AS1 HIF3A PPP5C CALM3 ENSG00000279161 PRKD2 ARHGAP35 TMEM160 MIR3190 MIR3191 LOC124904731 INAFM1 KPTN ENSG00000268061 SELENOW KDELR1 GRWD1 CA11
NUCB1-AS1 GYS1 RUVBL2 MED25 PNKP NR1H2 POLD1 ENSG00000142539 GARIN5A EMC10 SYT3 KLK8 CTU1 ENSG00000269388 ZNF350 ZNF614 PPP2R1A ZNF766 ZNF610 ZNF808 ZNF83 LOC122539214 ZNF28 ZNF761 TPM3P9
MYADM PRKCG LENG9 ENSG00000235181 PPP1R12C ENSG00000267110 DNAAF3 LOC124904795 AC010327.5 AC010327.7 HSPBP1 RPL28 ENSG00000279063 SSC5D ZNF579 ZNF524 FIZ1 CCDC106 EPN1 AC008735.2 ZNF582 ZNF582-DT ZFP28 ZFP28-DT ZNF470
ZNF470-DT ZNF419 ENSG00000268107 ZNF773 ZIK1 ZNF530 ZNF551 ENSG00000269026 ZNF586 ZNF552 ZNF587 ZNF8-ERVK3-1 ZNF8-DT ZNF8 ZSCAN22 LOC105372480 ENSG00000252211 ZNF324B ZBTB45 TRAPPC12 ENSG00000236790 ENSG00000236008 MBOAT2 ENSG00000290023 AC093904.1
ITGB1BP1 CPSF3 TAF1B FLJ33534 CIMIP5 SLC66A3 ENSG00000230952 LOC105373429 LPIN1 RDH14 LINC01376 MIR4757 HS1BP3-IT1 WDCP SF3B6 PFN4 ITSN2 DNAJC27 DNAJC27-AS1 RAB10 ENSG00000286707 TMEM214 AGBL5-AS1 EMILIN1 CGREF1
PREB CCDC121 GPN1 TRMT61B GALNT14 MEMO1 LTBP1 RASGRP3 CRIM1 STRN EIF2AK2 CDC42EP3 CYP1B1 CYP1B1-AS1 RNU6-951P SOS1 LINC01914 ENSG00000232202 THADA DYNC2LI1 PPM1B ENSG00000273106 ENSG00000285542 PREPL CAMKMT
AC093702.1 RHOQ ATP6V1E2 TTC7A MSH2 MSH6 FBXO11 FOXN2 LOC105374593 CHAC2 PSME4 CIMIP6 SPTBN1 PPP4R3B-DT PPP4R3B VPS54 AC012368.1 ENSG00000226756 SERTAD2 RAB1A VTRNA2-2P MEIS1 CNRIP1 AAK1 GMCL1
TIA1 PCYOX1 TIMCC AC022201.2 TEX261 LOC105374796 ENSG00000258881 NAGK AC007881.3 ZNF638 CYP26B1 SFXN5 SMYD5 ALMS1 ENSG00000285068 TPRKB DUSP11 STAMBP DGUOK WDR54 ENSG00000159239 C2orf81 MOGS AC005041.5 GCFC2
AC005034.6 LINC01815 SUCLG1 ENSG00000289076 ENSG00000186854 KCMF1 TGOLN2 ENSG00000290110 RETSAT ELMOD3 SH2D6 USP39 RNU1-38P ATOH8 RNU2-63P LOC105374852 EIF2AK3-DT ZNF514 ZNF2 ENSG00000289685 ZNF892 ENSG00000289370 LINC03052 ENSG00000291126 ARID5A
KANSL3 CNNM4 INPP4A TSGA10 LIPT1 ENSG00000273155 RPL31 AC016738.1 MRPS9 MRPS9-AS2 TSLIG2 ENSG00000272994 UXS1 SULT1C2 GCC2-AS1 RANBP2 CCDC138 ENSG00000259863 MIR4266 MTLN BCL2L11 AC017002.6 ANAPC1 TMEM87B AC093675.1
TTL CKAP2L PAX8 SLC35F5 AC110769.1 CCDC93 ENSG00000279227 EN1 CFAP221 GLI2 AC068282.2 POLR2D AMMECR1L UGGT1 ENSG00000289982 SMPD4 MZT2B UBXN4 MCM6 RND3 STAM2 AC079790.2 FMNL2 CYTIP CD302
AC009961.4 PSMD14 PSMD14-DT IFIH1 GCA BBS5 ENSG00000251569 ENSG00000214369 METTL5 ERICH2 ENSG00000234350 GAD1 GORASP2 DYNC1I2 PDK1 ENSG00000225205 CDCA7 ENSG00000289296 GPR155 ENSG00000226853 WIPF1 HOXD13 PDE11A CHROMR PRKRA
PJVK FKBP7 NUP35 PMS1 ORMDL1 HIBCH INPP1 NAB1 AC006460.2 GLS NABP1 ENSG00000288900 DNAH7 CCDC150 ENSG00000282836 ANKRD44 ENSG00000225979 COQ10B SPATS2L BZW1 BZW1-AS1 CLK1 NIF3L1 PPIL3 ORC2
ENSG00000183308 TMEM237 AC007279.2 NOP58 FAM117B RAPH1 METTL21A FZD5 ENSG00000289002 SMARCAL1 ENSG00000235042 TMBIM1 CTDSP1 ZFAND2B ANKZF1 ATG9A GLB1L DNAJB2 MIR153-1 CHPF TMEM198 STK11IP EPHA4 KCNE4 AGFG1
MIR5703 DNER CAB39 LINC00471 NPPC ENSG00000275157 EIF4E2 TIGD1 MIR5001 ENSG00000289129 USP40 MROH2A AGAP1 UBE2F UBE2F-SCLY ILKAP COPS9 MTERF4 ENSG00000289253 PPP1R7 PASK FARP2 ATG4B THAP4 LINC03100
ENSG00000291147 AL034548.1 SOX12 CSNK2A1 SRXN1 SCRT2 ENSG00000270299 SNPH FKBP1A ENSG00000274322 MIR6869 NSFL1C SNRPB ZNF343 ENSG00000256566 ENSG00000241690 C20orf141 LZTS3 ITPA ENSG00000289494 ATRN CENPB AP5S1 MAVS RNF24
TMEM230 PLCB4 MKKS JAG1 ENSG00000271298 ISM1 AL121892.1 DTD1 CST9 CST3 CST5 AL157413.1 LOC284798 ENSG00000226465 MCTS2 ID1 ENSG00000289875 MIR3193 RNA5SP481 POFUT1 PLAGL2 ASXL1 SNTA1 RALY RALY-AS1
EIF2S2 AHCY DYNLRB1 MAP1LC3A ACSS2 SPAG4 TGIF2 DLGAP4-AS1 TGIF2-RAB5IF RAB5IF NDRG3 RBL1 AL136172.1 ENSG00000235408 MAFB CHD6 L3MBTL1 IFT52 Z98752.4 FITM2 TTPAL DNTTIP1 WFDC3 TNNC2 SNX21
ZSWIM1 AL008726.1 NCOA5 EYA2-AS1 ZMYND8 NCOA3 AL049541.1 CSE1L CSE1L-DT ZNFX1 ZFAS1 SNORD12C ENSG00000274760 ENSG00000277830 PEDS1-UBE2V1 AL161937.1 LINC01275 PTPN1 PARD6B BCAS4 NFATC2 ZFP64 PFDN4 AL133232.1 RAE1
NELFCD ENSG00000285091 PSMA7 SS18L1 AL357033.3 GID8 ENSG00000272259 PTK6 SRMS GMEB2 MHENCR RTEL1-TNFRSF6B RTEL1 DNAJC5 SAMD10 MYT1 PCMTD2 USP25 BTG3 C21orf91 MIR155HG ATP5PF GABPA APP APP-DT
RWDD2B TIAM1 MIS18A MRAP EVA1C SYNJ1 PAXBP1-AS1 IFNAR2 IFNAR2-IL10RB IFNAR1 ENSG00000289238 IFNGR2 ITSN1 CRYZL1 ATP5PO SLC5A3 MRPS6 ENSG00000272657 CLDN14-AS1 ENSG00000289221 HLCS GET1 MIR6508 ENSG00000227702 ENSG00000237864
AP001046.1 PFKL ITGB2 SLX9 LINC01547 PCBP3 FTCD PCNT PRMT2 MICAL3 BCRP7 ENSG00000283366 DGCR11 DGCR2 AC004471.1 ESS2 SLC25A1 ENSG00000286367 SEPT5-GP1BB GP1BB RTN4R ZNF74 LINC01637 ENSG00000285314 P2RX6
AP000553.3 LOC107985532 MIR301B ENSG00000284630 PPIL2 PPM1F ENSG00000224086 IGLVV-66 ENSG00000253823 ENSG00000225741 IGLV1-51 ZNF280B ENSG00000253120 CABIN1 ADORA2A GUCD1 LRRC75B ENSG00000237601 LRP5L CRYBB2P1 MIAT ENSG00000226912 TTC28 XBP1 Z93930.2
AC000035.1 LIF RNF215 DUSP18 OSBP2 SMTN SELENOM PATZ1 ENSG00000213888 DRG1 DEPDC5 YWHAH RASD2 RBFOX2 APOL2 MIR6819 MYH9 TXN2 IFT27 CSF2RB KCTD17 GGA1 PDXP-DT PDXP POLR2F
C22orf23 POLR2F-AS1 SUN2 CBX7 LOC124905119 RPS19BP1 ENSG00000261202 SGSM3 MIR1281 RANGAP1 ACO2 PHF5A DESI1 XRCC6 SMIM45 NDUFA6 NDUFA6-DT AL021878.2 LOC101927344 MCAT TSPO SCUBE1-AS1 EFCAB6 EFCAB6-DT PNPLA5
UPK3A SIRAL2 LOC730668 TRMU TBC1D22A TRCR1 BRD1 ZBED4 BX539320.1 MOV10L1 TRABD SELENOO TRABD-AS1 DENND6B NCAPH2 LMF2 CHKB CHKB-DT ARSA ENSG00000289244 EDEM1 AC026202.3 RAD18 ENSG00000235338 MTMR14
BRPF1 OGG1 RPUSD3 PRRT3-AS1 EMC3 ENSG00000291224 FANCD2 ENSG00000291078 BRK1 VHL TAMM41 MKRN2 XPC LSM3 SLC6A6 MRPS25 RBSN ENSG00000289750 PLCL2 UBE2E2 UBE2E2-DT UBE2E1 THRB ENSG00000228791 TOP2B
MIR4442 OSBPL10-AS1 GPD1L CMTM6 DYNC1LI1 CRTAP ITGA9 ENSG00000288972 MIR26A1 ACAA1 MYD88 ACVR2B-AS1 EXOG GORASP1 TTC21A ENSG00000284669 RPL14 CTNNB1 ULK4 RPL7AP83 NKTR CCDC13 ZNF852 ZKSCAN7 CLEC3B
SACM1L ENSG00000230530 FYCO1 ENSG00000288718 ENSG00000206549 ENSG00000226074 ENSG00000284672 CCDC12 ELP6 CSPG5 SMARCC1 CDC25A NCKIPSD SLC25A20 IMPDH2 AC137630.3 QRICH1 ENSG00000290315 KLHDC8B USP4 TCTA ENSG00000290318 AMT DAG1 BSN
BSN-DT INKA1 GNAI2 LINC03143 RASSF1 ENSG00000235058 TMEM115 HEMK1 AC096920.1 MANF ENSG00000288988 RAD54L2 TEX264 LOC124906237 ENSG00000272762 TWF2 PPM1M SPCS1 GLT8D1 NEK4 STIMATE STIMATE-MUSTN1 SELENOK ENSG00000289063 TASOR
IL17RD ABHD6 PXK CFAP20DC ENSG00000243295 THOC7 ATXN7 PRICKLE2-AS3 ADAMTS9-AS2 KBTBD8 AC020655.1 UBA3 ENSG00000163602 GXYLT2 PPP4R2 CGGBP1 C3orf38 RIOX2 AC026100.1 ENSG00000184220 AC129803.1 TOMM70 LNP1 TMEM45A TFG
RPL24 ENSG00000244119 NXPE3 NFKBIZ ALCAM CBLB ENSG00000288848 MYH15 CIP2A DZIP3 PLCXD2 ABHD10 GTPBP8 AC074044.1 ZDHHC23 AC128687.2 ZBTB20 AC026341.1 ENSG00000288896 TEX55 B4GALT4 FAM162A WDR5B ENSG00000242531 WDR5B-DT
KPNA1 LOC107984000 SEC22A UMPS ENSG00000288713 FAM86JP LINC02614 AC092903.2 ZXDC TXNRD3 PLXNA1 ENSG00000243016 ENSG00000289641 ENSG00000290035 PRR20G MIR6825 PODXL2 ENSG00000285600 ABTB1 RNU2-37P RUVBL1-AS1 GATA2 CNBP LOC105374101 ENSG00000289351
COPG1 PLXND1 TMCC1 TMCC1-DT FAM86HP ENSG00000249846 ENSG00000289118 UBA5 ACAD11 NPHP3 NPHP3-AS1 NPHP3-ACAD11 SRPRB AC080128.2 RYK EPHB1 DZIP1L ARMC8 FAIM PIK3CB COPB2 COPB2-DT PXYLP1 ZBTB38 RASA2
LRRC78P DIPK2A PLSCR1 COMMD2 PFN2 SERP1 SELENOT MBNL1 MBNL1-AS1 DHX36 MISO1 TIPARP LINC00886 LINC02029 VEPH1 MLF1 MLF1-DT IL12A TRIM59 TRIM59-IFT80 MYNN SEC62 FHL1P1 SKIL CLDN11
ENSG00000285218 SLC7A14 AC026316.2 ZNF639 ACTL6A TTC14 TTC14-DT ATP11B ENSG00000240063 MAP6D1 PARL RPSAP31 ENSG00000283765 EPHB3 MAP3K13 SENP2 DNAJB11 TBCCD1 LINC02043 MCF2L2P1 RPL39L LPP LPP-AS2 P3H2 P3H2-AS1
LINC00885 ENSG00000289219 FBXO45 WDR53 AC092933.2 PIGX CEP19 NCBP2 NCBP2AS2 RUBCN FYTTD1 PIGG ZNF721 CTBP1 CTBP1-DT NELFA ASPNAT POLN HAUS3 ENSG00000290263 ZFYVE28 CFAP99 RNF4 TNIP2 LRPAP1
TMEM128 ENSG00000289032 ENSG00000288588 WFS1 PPP2R2C MRFAP1L2 LINC02482 MRFAP1L1 KIAA0232 TADA2B CFAP184 GRPEL1 TRMT44 FAM86KP LOC105369250 ZNF518B ENSG00000287154 RAB28 CPEB2 CPEB2-DT FAM184B NCAPG DCAF16 PPARGC1A LINC02473
ZCCHC4 ANAPC4 SEL1L3 RBPJ RFC1 LIAS RPL9 UBE2K PDS5A N4BP2 APBB2 UCHL1 UCHL1-DT LINC00682 ATP10D ENSG00000286294 OCIAD1 ERVMER34-1 RASL11B GSX2 KIT TMEM165 SRD5A3-AS1 AASDH ENSG00000269921
SRP72 ENSG00000289393 REST POLR2B CENPC MTHFD2L AC093677.2 BTC CDKL2 SOWAHB LOC101928893 PAQR3 ENSG00000249307 PRDM8 PRKG2 RASGEF1B ENSG00000284516 COQ2 GPAT3 KLHL8 HSD17B11 ABCG2 PYURF PIGY PIGY-DT
ATOH1 BMPR1B ENSG00000249599 ENSG00000289532 RAP1GDS1 ENSG00000214559 METAP1 MTTP TRMT10A DNAJB14 PPP3CA PPP3CA-DT NFKB1 AF213884.3 ENSG00000224207 SLC9B1 CXXC4-AS1 AC096577.1 TBCK AIMP1 OSTC UGT8 PRSS12 ENSG00000291201 GTF2IP12
ENSG00000291203 BBS12 ENSG00000224786 AFG2A NUDT6 SPRY1 SLC25A31 HSPA4L PLK4 GAB1 SMARCA5 ENSG00000245112 GUSBP5 ANAPC10 ABCE1 ENSG00000285713 SMAD1 LSM6 TMEM184C ENSG00000251298 ARHGAP10 RPS3A SH3D19 TRIM2 TMEM131L
TLR2P1 TLR2 GLRB TMEM144 ETFDH PPID RAPGEF2 TRIM60 LOC100420386 KLHL2 MSMO1 CBR4 ENSG00000251445 NEK1 SPCS3 ENSG00000289149 SPCS3-AS1 WWC2 WWC2-AS2 ING2 ING2-DT TRAPPC11 RWDD4 SNX25 CFAP97
UFSP2 CFAP96 CCDC110 ENSG00000249679 RNU6-1055P F11-AS1 SDHA CCDC127 ENSG00000260774 ENSG00000286001 ENSG00000250645 SLC9A3-OT1 TPPP ENSG00000289088 BRD9 TRIP13 AC122719.3 SLC6A19 CLPTM1L ENSG00000286388 ENSG00000288549 LINC02236 MTRR FASTKD3 LINC02226
MIR4458HG AC091965.1 LOC100419318 MARCHF6 MARCHF6-DT ROPN1L ENSG00000250600 ENSG00000279450 OTULIN OTULIN-DT ZNF622 ENSG00000289112 ZFR NPR3 RAD1 BRIX1 SPEF2 NIPBL NIPBL-DT NUP155 RICTOR ENSG00000289196 DAB2 PRKAA1 ENSG00000288911
FBXO4 ENSG00000177738 ENSG00000251131 ANXA2R ANXA2R-AS1 NIM1K HMGCS1 C5orf34 AC114956.1 ANKRD55 DEPDC1B ENSG00000287434 ERCC8 NDUFAF2 SMIM15 ENSG00000251279 IPO11 ERBIN MAST4 SLC30A5 BDP1 MAP1B ENSG00000285804 TNPO1 FCHO2
ENSG00000272081 IQGAP2 AGGF1 ENSG00000285000 TENT2 SERINC5 ENSG00000288741 ZFYVE16 ENSG00000289317 ZCCHC9 CKMT2-AS1 XRCC4 TMEM167A POLR3G MBLAC2 LYSMD3 NR2F1-AS1 SLF1 KIAA0825 AC025766.1 GPR150 ERAP1 AC009126.1 RGMB RGMB-AS1
PAM ENSG00000272523 ENSG00000289260 REEP5 MCC TRIM36 CCDC112 LOC105379130 TNFAIP8 ENSG00000248752 MARCHF3 PRRC1 HINT1 LYRM7 ENSG00000197536 ENSG00000283782 IRF1 KIF3A SHROOM1 GDF9 UQCRQ ENSG00000248245 C5orf15 SKP1 PPP2CA
MIR3661 ENSG00000270177 ENSG00000272772 DDX46 C5orf24 TXNDC15 PCBD2 ENSG00000279799 PITX1-AS1 MACROH2A1 AC026691.1 VTRNA2-1 Vault-3 HNRNPA0 KDM3B REEP2 EGR1 ENSG00000289267 SNORA74D SPATA24 ENSG00000254363 SRA1 TMCO6 WDR55 RELL2
ARAP3 ENSG00000289478 DELE1 YIPF5 KCTD16 DPYSL3 ABLIM3 CSNK1A1 MIR378A ENSG00000286331 SMIM3 IRGM ENSG00000289970 CCDC69 AC011374.1 CNOT8 ENSG00000279204 UBLCP1 ENSG00000288764 TTC1 MAT2B ENSG00000253978 SPDL1 SFXN1 KIAA1191
FAF2 TSPAN17 GRK6 ENSG00000279821 DOK3 FAM193B ENSG00000272459 TMED9 ZNF354C SQSTM1 TBC1D9B CNOT6 MIR4638 TRIM41 EXOC2 ENSG00000271727 AL357054.4 AL033381.2 LINC01600 LINC02521 RIPK1 TUBB2A ENSG00000270504 PXDC1 FAM50B
PRP4K AL138831.1 ECI2 ECI2-DT AL136309.4 RIOK1 CAGE1 SLC35B3 ENSG00000285219 TFAP2A-AS2 TMEM14B TMEM14B-DT ENSG00000272162 GFOD1 SIRT5 JARID2 JARID2-AS1 MYLIP TPMT KDM1B DEK LINC02980 H4C1 H4C2 H2BC6
ENSG00000283064 H4C4 H4C5 H4C8 ENSG00000289447 LOC101928743 ABT1 H2BC13 H2AC13 ENSG00000217862 H2BC15 GABBR1 PPP1R11 RPP21 RN7SKP186 TCF19 CCHCR1 ENSG00000228432 HLA-B AL671883.3 LINC01149 MICB ZBTB12 PPT2 PPT2-EGFL8
